# LINC01717

Organism: Homo sapiens
Source: Enrichr library lncHUB lncRNA Co-Expression
Set type: genes whose expression correlates most with the named gene across public RNA-seq samples
Resource: https://amp.pharm.mssm.edu/lnchub/

Genes (100):
- ANKAR (ankyrin and armadillo repeat containing)
- ANKRD36C (ankyrin repeat domain 36C)
- BEND2 (BEN domain containing 2)
- BORCS7 (BLOC-1 related complex subunit 7)
- BRAF (B-Raf proto-oncogene, serine/threonine kinase)
- BRWD1 (bromodomain and WD repeat domain containing 1)
- C11orf65 (chromosome 11 open reading frame 65)
- C6orf58 (chromosome 6 open reading frame 58)
- CALR3 (calreticulin 3)
- CARF (calcium responsive transcription factor)
- CATSPERE (catsper channel auxiliary subunit epsilon)
- CC2D2B (coiled-coil and C2 domain containing 2B)
- CCDC158 (coiled-coil domain containing 158)
- CCDC7 (coiled-coil domain containing 7)
- CIROZ (ciliated left-right organizer protein containing ZP-N domains)
- CPEB4 (cytoplasmic polyadenylation element binding protein 4)
- CPLANE1 (ciliogenesis and planar polarity effector complex subunit 1)
- CREBRF (CREB3 regulatory factor)
- DNAJB14 (DnaJ heat shock protein family (Hsp40) member B14)
- DNAJB8 (DnaJ heat shock protein family (Hsp40) member B8)
- EXOC6 (exocyst complex component 6)
- EXOC8 (exocyst complex component 8)
- FAM47E (family with sequence similarity 47 member E)
- FPGT-TNNI3K (FPGT-TNNI3K readthrough)
- GABRB3 (gamma-aminobutyric acid type A receptor subunit beta3)
- GBX1 (gastrulation brain homeobox 1)
- GJE1 (gap junction protein epsilon 1)
- GPR142 (G protein-coupled receptor 142)
- GPR52 (G protein-coupled receptor 52)
- HAP1 (huntingtin associated protein 1)
- HHEX (hematopoietically expressed homeobox)
- INHBE (inhibin subunit beta E)
- ITIH2 (inter-alpha-trypsin inhibitor heavy chain 2)
- KCNAB1 (potassium voltage-gated channel subfamily A regulatory beta subunit 1)
- KIAA0825 (KIAA0825)
- LCA5L (lebercilin LCA5 like)
- LHX5 (LIM homeobox 5)
- LPGAT1 (lysophosphatidylglycerol acyltransferase 1)
- LRP2BP (LRP2 binding protein)
- LYZL1 (lysozyme like 1)
- MAP3K2 (mitogen-activated protein kinase kinase kinase 2)
- METTL15 (methyltransferase 15, mitochondrial 12S rRNA N4-cytidine)
- MON2 (MON2 regulator of endosome-to-Golgi trafficking)
- MTERF2 (mitochondrial transcription termination factor 2)
- MYH15 (myosin heavy chain 15)
- NBEA (neurobeachin)
- NEBL (nebulette)
- NFATC1 (nuclear factor of activated T cells 1)
- NKX6-3 (NK6 homeobox 3)
- NOTCH2NLA (notch 2 N-terminal like A)
- ODR4 (odr-4 GPCR localization factor homolog)
- OR1L6 (olfactory receptor family 1 subfamily L member 6)
- OR2C1 (olfactory receptor family 2 subfamily C member 1)
- PAM (peptidylglycine alpha-amidating monooxygenase)
- PENK (proenkephalin)
- PLEKHA3 (pleckstrin homology domain containing A3)
- POLK (DNA polymerase kappa)
- POU5F2 (POU domain class 5, transcription factor 2)
- RCOR3 (REST corepressor 3)
- RO60 (Ro60, Y RNA binding protein)
- SDC2 (syndecan 2)
- SENP7 (SUMO specific peptidase 7)
- SFT2D2 (SFT2 domain containing 2)
- SGIP1 (SH3GL interacting endocytic adaptor 1)
- SKAP1 (src kinase associated phosphoprotein 1)
- SLC22A9 (solute carrier family 22 member 9)
- SMAD2 (SMAD family member 2)
- SMOC2 (SPARC related modular calcium binding 2)
- SNX13 (sorting nexin 13)
- SSTR2 (somatostatin receptor 2)
- STXBP4 (syntaxin binding protein 4)
- TAFA3 (TAFA chemokine like family member 3)
- TBCEL (tubulin folding cofactor E like)
- THAP6 (THAP domain containing 6)
- TMEM106B (transmembrane protein 106B)
- TOR1AIP2 (torsin 1A interacting protein 2)
- TRPC7 (transient receptor potential cation channel subfamily C member 7)
- TRPM5 (transient receptor potential cation channel subfamily M member 5)
- UNC5C (unc-5 netrin receptor C)
- WDR74 (WD repeat domain 74)
- ZBTB37 (zinc finger and BTB domain containing 37)
- ZBTB41 (zinc finger and BTB domain containing 41)
- ZC3H6 (zinc finger CCCH-type containing 6)
- ZDHHC21 (zDHHC palmitoyltransferase 21)
- ZFAND4 (zinc finger AN1-type containing 4)
- ZFP14 (ZFP14 zinc finger protein)
- ZNF10 (zinc finger protein 10)
- ZNF382 (zinc finger protein 382)
- ZNF441 (zinc finger protein 441)
- ZNF483 (zinc finger protein 483)
- ZNF493 (zinc finger protein 493)
- ZNF540 (zinc finger protein 540)
- ZNF546 (zinc finger protein 546)
- ZNF569 (zinc finger protein 569)
- ZNF570 (zinc finger protein 570)
- ZNF571 (zinc finger protein 571)
- ZNF678 (zinc finger protein 678)
- ZNF730 (zinc finger protein 730)
- ZNF790 (zinc finger protein 790)
- ZNF91 (zinc finger protein 91)
